# EBV+ B Lymphoma cell:Kidney

Organism: Homo sapiens
Source: Enrichr library CellMarker Augmented 2021
Set type: marker genes of a cell type
Resource: http://biocc.hrbmu.edu.cn/CellMarker/

Genes (99):
ACTN4 ACVR1B ADAM9 AGRN APLP2 ARAP3 AREL1 ARHGEF11 ATP13A3 ATP2A2 ATXN7L3 B3GNT5 B4GALT5 BAG6 C22orf23 CANT1 CARM1 CCNYL1 CDC42EP2 CDC42EP4 CHMP4B CPD CTBP2 CUEDC1 DAGLA
DLST DNAJC5 ERF ERLIN1 EXTL3 FBXL19 FNDC3B GNB1 GNS GOLM1 GPR107 GRINA HDGF IGF2R IL13RA1 KPNA4 KPNB1 LAMP1 LASP1 LSM14B MBOAT7 MEX3D MIDN MLLT1 MPZL1
NACC1 NECTIN2 NFE2L1 NOP9 OXSR1 PATL1 PBX2 PGD PHC2 PICALM PITPNA PLAGL2 PLCB3 PLXNB2 PPP4R1 PTPN12 PVR RAB35 RCOR1 RNF145 RNF19B SBNO2 SENP3 SLC36A1 SLC39A7
SLC6A8 SLC71A2 SMURF1 SNX12 SRXN1 STK35 TM9SF4 TMEM51 TOR1B TPD52L2 TRIM25 TTYH3 UBE2E1 UBTD2 VPS37C YBX1 YKT6 YTHDF1 YWHAG ZDHHC5 ZFAND3 ZNF697 ZNF787 ZSWIM4
